GO term: Met1-linked polyubiquitin deubiquitinase activity
Species: Rattus norvegicus
Database: Gene Ontology annotations
Description: Catalysis of the hydrolysis of ubiquitin units from Met1-linked (or linear) polyubiquitin chains.
Identifier: GO:0061815
Synonyms: cysteine-type deubiquitinase activity, acting on linear ubiquitin; linear ubiquitin specific deubiquitinase activity; Met1 linkage specific DUB; ubiquitinyl hydrolase activity, acting on linear ubiquitin
Parent terms: is a cysteine-type deubiquitinase activity
Aspect: molecular function
Evidence codes: ISO sequence orthology

Genes annotated directly (1):
- Cyld (CYLD lysine 63 deubiquitinase): enables, ISO
